Organism: Homo sapiens
Source: Harmonizome dataset HPO Gene-Disease Associations
Set type: phenotype
Association: gene-phenotype associations by mapping disease genes to disease phenotypes
Measurement: association by data aggregation

Genes (8):
- FANCB (FA complementation group B)
- FUCA1 (alpha-L-fucosidase 1)
- FUZ (fuzzy planar cell polarity protein)
- MNX1 (motor neuron and pancreas homeobox 1)
- POC1A (POC1 centriolar protein A)
- ROR2 (ROR family WNT receptor 2)
- RPS19 (ribosomal protein S19)
- VANGL1 (VANGL planar cell polarity protein 1)

Gene list: aplasia/hypoplasia of the sacrum
Aplasia or developmental hypoplasia of the sacral bone. (Human Phenotype Ontology, HP_0008517)
Link: http://compbio.charite.de/hpoweb/showterm?id=HP:0008517
